congenital symmetric circumferential skin creases 1
Mus musculus, Alliance of Genome Resources disease annotations

A multiple benign circumferential skin creases on limbs characterized by folding of excess skin, which leads to ringed creases, primarily of the limbs, intellectual disability, cleft palate, and dysmorphic features that has material basis in heterozygous mutation in the TUBB gene on chromosome 6p21.33.

Identifier: DOID:0112242
Synonyms: CSCSC1; MULTIPLE BENIGN CIRCUMFERENTIAL SKIN CREASES ON LIMBS 1
Parent terms: is a autosomal dominant disease; is a multiple benign circumferential skin creases on limbs
Evidence codes: IEA electronic annotation

Associated genes (1):
- Tubb5 (tubulin, beta 5 class I): implicated via orthology, IEA based on TUBB (Hsa)
